# secretion by cell

Organism: Arabidopsis thaliana
Source: Gene Ontology annotations
Aspect: biological process
Evidence codes: IDA direct assay; IMP mutant phenotype; ISS sequence or structural similarity

The controlled release of a substance by a cell.

Genes annotated directly (3):
- SYP121 (syntaxin of plants 121): acts upstream of or within, IDA PMID:32699172
- GDU3 (glutamine dumper 3): acts upstream of or within, ISS PMID:15208395
- KEG (protein kinases;ubiquitin-protein ligase): acts upstream of or within, IMP PMID:23192225

Further genes annotated to more specific terms (64):
RAB6A, SYP43, SEC8, RABE1c, EXO70D3, EXO70C2, emb2410, SEC3A, EXO70H6, EXO70A3, EXO70H4, SECE1, EXO70E2, SEC15B, AT1G18740, SEC15A, AT1G10180, EXO70D1, EXO70H8, SYP125, EXO70H3, RAB8C, EXO70A2, SYP61, SEC3B,
EXO70H2, SEC5A, SYP112, GDU1, DAW1, RABE1e, ESP, AT5G20165, EXO70G2, EXO70A1, EXO70H5, AT1G10385, SYP123, EXO70F1, SYP111, EXO70B2, SEC10, SEC6, SYP124, EXO70D2, SYTB, AT1G09330, EXO70H1, SYP131, SEC5B,
EXO70G1, AT5G41950, SYP132, EXO70E1, SHD, SEC10b, EXO70C1, EXO84B, EXO70B1, SYP122, EXO70H7, AT5G59840, SYP42, RAB8

Identifier: GO:0032940
Synonyms: cellular secretion
Parent terms: is a secretion; is a export from cell
Child terms with annotated genes: exocytosis (56); protein secretion (8); L-glutamine secretion (1)
